# protein kinase regulator activity

Organism: Danio rerio
Source: ZFIN single-gene phenotypes, by affected structure or process
Aspect: molecular function

Modulates the activity of a protein kinase, an enzyme which phosphorylates a protein.

Genes whose perturbation gives this phenotype (1):
- adcy5 (adenylate cyclase 5): (disrupted) adcy5<s2000/s2000> (AB) ZDB-PUB-090706-21

Identifier: GO:0019887
Parent terms: is a kinase regulator activity
